# ZNF570 (zinc finger protein 570)

Organism: Homo sapiens
Source: ChEA3 tissue library, liver
Content: genes co-expressed with the factor in samples of this tissue

Co-expressed genes (300):
BTBD7P1, DAAM1, GPM6A, EFCAB6, CYP27C1, TTC21A, ZNF302, TMTC3, RP11-345J4.1, APOOL, RP13-93L13.2, CCNL2P1, RBFOX3, PLEKHA3, LCMT2, TNFSF13B, CTD-3107M8.2, RPL35AP31, TSEN15P2, RP11-157G21.2, RP11-1134I14.6, AGGF1P1, RP11-144G6.13, MTND2P6, IQCF1,
TAS2R40, CIB3, RP11-318A15.7, THEMIS, TRAV38-2DV8, FHL3, MYADML, ASB10, BTF3P15, SHOX, TRAV29DV5, HELQ, CR2, RP11-170N16.2, AGGF1P2, IGHEP2, CLLU1-AS1, XXBAC-BPG541D20.6, MEIKIN, RP11-38C17.1, PLN, FCGR1CP, HNRNPCP6, MILR1, EML1,
RPS2P24, CTD-2182N23.1, RAB12, CD1E, TRIM13, RBM22P2, TNRC18P2, RP11-451J24.1, RP3-499B10.3, ZNF81, NXT2, TDRD12, KBTBD12, AC000367.1, RBM43P1, TAF1L, PNMA8B, ZNF333, CLCN1, CTD-2521M24.4, ATAD3C, CA13, ZNF430, PURG, ZNF557,
XXBAC-BCX360G3.2, XXBAC-BPG554J19.2, BNIP3P37, RP11-758N13.3, GTF2IRD1P1, GMCL1P2, RNF17, IGKV1-13, ME2, AC019181.3, ACTRT1, FBXL9P, PDE6B, RP11-57G10.1, ANKRD34A, BTF3P8, CHURC1, AC013262.1, RNF168, RP11-24B13.2, OR51E1, KCNA1, RP11-503N18.5, TOMM20P3, ZNF157,
ADAM3A, RP11-230C9.1, SCYL3, PPM1K, MTCO3P13, SLC26A4, ARHGEF33, MTCYBP16, FRG2, RPSAP44, PRR23C, FCER2, PDE1B, RPL7P13, GBP1P1, TRAV13-2, LIN52, PIK3CA, NDUFAF4P1, PLD5, HMGB1P8, RP11-15G8.1, MTND4LP5, KCNMB1, RAB38,
RP3-395C13.1, CCDC27, KBTBD2, SLC24A2, SPATA4, TYR, PCBP3, RP11-809N15.3, ALKAL1, MTND2P8, CDC73, HTR3C, RP11-169L17.3, CRB1, RP11-529J17.3, B3GLCT, THAP8, SLC25A48, SLITRK2, CEP19, TRBV23-1, RP11-382D8.5, RP11-621K7.1, GRAP, NEPNP,
PHIP, PCDH11X, DNMT3A, ZDHHC15, SCRG1, ZNF527, BLOC1S5, ZNF184, EIF3EP2, ZNF681, SLCO5A1, CCR4, HLA-DRB7, AC010150.1, NECAP2, CTD-2165H16.3, CCR7, SWSAP1, RP11-108B14.4, TRBV6-4, ZNF136, MFAP1P1, HMGB1P39, RP11-154D6.2, AC098614.2,
ZNF285, STK31, DENND1B, SAG, ACYP1, MINDY4, HOXA2, RP11-111F5.2, SHCBP1L, ZNF100, RP11-484L7.1, FTLP10, RP11-483K5.2, ZNF426, CIPC, RPL5P11, RP11-851M3.1, LMNTD1, AC063976.7, PARD6B, RASGRP3, TDRD3, MTCO1P25, MTND4P12, CD3G,
CMB9-22P13.1, PRSS40A, MYL10, KCNA7, WDR36, AMZ2P1, CD6, AC083873.4, HUS1B, SP110, CTC-232P5.4, PRR19, AKR1B1P7, NANOS3, C2orf80, CTA-351J1.1, YIPF4, RFTN2, ANKRD36C, RP11-90H3.1, PDZD7, RP11-75L1.2, MTND4LP30, VENTXP4, LDAH,
RPL12P1, FGD5P1, C17orf100, ZBED6, TET2, NANOG, CCNDBP1, RP11-356M20.2, WDR17, LPAR6, ZNF85, CEP83, TCEANC, CENPCP1, SNX21, NOS1, RP11-111M22.2, PCDHA9, PAFAH1B2, UBE2D1, ATP5PBP3, CYP4F8, CTC-479C5.12, CYP20A1, RP11-793I11.1,
NABP1, EXD1, ABI1, DNAJC5B, SYNE1, PCDH17, FOXP1, BP-21201H5.1, LINC03042, CTD-2158P22.1, THAP5P1, PPIAP33, KCNJ2, CBLB, RP11-597D13.7, RP11-624J6.2, AC083899.1, TSPAN2, RP11-34E5.4, MTCYBP7, ZNF582, UBE2B, ZBTB8B, TTC16, ASB2,
PAN3, ECT2L, GABBR2, LLNLF-187D8.1, GJD2, OR7D2, CRIPT, SIX3, IGBP1P4, PCDHGA8, ZIK1P1, ACTR10, MOB1A, BTLA, C2orf81, TNIP3, SLC25A35, AC105339.1, TOX4, ZNF268, PHACTR2, PCLO, TMSB15A, RPS6KA5, KCNG4
